# axonal growth cone

Organism: Homo sapiens
Source: miEAA, miRPathDB GO Cellular component mature

microRNAs (2):
hsa-miR-21-5p, hsa-miR-760
